Organism: Homo sapiens
Source: Enrichr library Rummagene signatures
Set type: gene sets mined from supplementary tables of open-access papers
Resource: https://rummagene.com/

Labelled up (17):
- CFTR (CF transmembrane conductance regulator)
- CHL1 (cell adhesion molecule L1 like)
- CYP3A5 (cytochrome P450 family 3 subfamily A member 5)
- HOXD10 (homeobox D10)
- ID1 (inhibitor of DNA binding 1)
- KLF4 (KLF transcription factor 4)
- KRT15 (keratin 15)
- KRT17 (keratin 17)
- KRT23 (keratin 23)
- KRT5 (keratin 5)
- LTF (lactotransferrin)
- MMP7 (matrix metallopeptidase 7)
- OLFM4 (olfactomedin 4)
- SELE (selectin E)
- SLPI (secretory leukocyte peptidase inhibitor)
- TP63 (tumor protein p63)
- TRIM29 (tripartite motif containing 29)

Set: PMC8247203-12894 2021 856 MOESM1 ESM.docx-0-Up-regulated Genes Good Prognosis HR 1 Quadratic Down Genes 6
Study: PMC8247203
